DL-AP4
Homo sapiens, Probes & Drugs

Targets (10):
- IMPA1 (inositol monophosphatase 1): biochemical pActivity 4.65
- ALDH1A1 (aldehyde dehydrogenase 1 family member A1): biochemical pActivity 5.4
- GRIN1 (glutamate ionotropic receptor NMDA type subunit 1): biochemical pActivity 5.82
- SMN1 (survival of motor neuron 1, telomeric): biochemical pActivity 5.45
- GRM8 (glutamate metabotropic receptor 8): biochemical pActivity 8.29
- GRM2 (glutamate metabotropic receptor 2): biochemical pActivity 6.17
- NFO: biochemical pActivity 5.35
- GRM6 (glutamate metabotropic receptor 6): biochemical pActivity 6.55
- GRM4 (glutamate metabotropic receptor 4): biochemical pActivity 6.48
- FFP: biochemical pActivity 4.3
